Organism: Homo sapiens
Source: ChEA3, ARCHS4 co-expression library
Content: the 300 genes whose expression follows the factor's most closely across public RNA-seq samples

Co-expressed genes (300):
UBE2U, PCNAP1, KLF3P2, H2AP, TAAR2, CYLC1, OR5I1, RNF133, RPS2P25, GOLT1B, RPL31P52, MALSU1, TMEM248P1, BLTP2, UQCR11, ZC3H7B, SNRPG, ATP5PO, LSM7, UGGT1, NDUFA12, GTF3C1, KDM5C, CDC42BPB, ATP5MG,
NOP9, UPF1, GNG5, SUPT6H, GANAB, TLN1, NFE2L1, HDLBP, MYH9, ANAPC11, HINT1, TAOK2, GCN1, EEF2, U2AF2, HNRNPL, TMEM258, COX7A2, NACC1, ATXN7L3, SCP2D1, SH3BP5L, COX5B, NDUFC2, SEC61B,
SNU13, LAMTOR5, FLNA, IGF2R, SPCS1, VPS29, MRPS18C, EIF4G1, ATP6V1F, SRP14, PBX2, LACTBL1, NDUFB2, DDB1, NDUFAB1, MRPL13, KPNB1, UQCR10, SP1, SKP1, SEC24D, PRRC2A, TRIP12, ATOX1, ABL1,
INPPL1, NDST1, ATP6V1G1, MRPL48, CHD4, MPRIP, SKI, ERGIC1, NDUFB6, ATP5MC1, LAMC1, TCF20, TXNDC17, DAD1, RAD23B, ACIN1, FKBP10, PRPF8, UBTF, PSMB1, GNB1, KIF1C, SMG5, NDUFB3, NDUFA1,
IPO7, NDUFB8, UQCRQ, TRIO, NDUFV2, COXFA4, UBR4, COMMD6, ISY1-RAB43, HUWE1, SMIM26, COX5A, SAP18, SBF1, COX17, SERF2, MRPS21, BAG6, LMNB2, UBE3C, TRIM28, HDGF, MTA2, INCENP, COA3,
POMP, NSD1, INTS1, AKT1, MOGS, NEURL4, SF3B6, PTRHD1, NHP2, ZNF479, SFT2D1, FBXL19, HNRNPUL1, FLII, CNOT12, GABARAP, ROMO1, NOTCH2, PRRC2B, DYNC1H1, COX6C, TOMM5, COX6A1, GPR107, MLEC,
NDUFA6, WDR83OS, RBX1, PLCG1, MRPL52, MICOS10, MRPL57, SLC12A4, EIF1, POLR2K, ANKRD52, COX4I1, CISD1, SF3B5, NOP10, DLST, MFN2, LASP1, HNRNPCP2, LMNB1, STRN4, MCMDC2, KGD4, ARHGAP35, ARHGEF11,
NAA38, NBDY, COX6B1, SEC16A, OR5BR1P, CIC, RCC2, MIF, SSBP1, CNOT1, SPTAN1, ATP6V0B, TRRAP, COX7A2L, SENP3, TOMM6, ERF, NDUFA11, ELOB, COX14, PRKCSH, PPP1R9B, ADD1, WDTC1, MRPL22,
UBA1, SPCS2, NDUFC1, NDUFA2, PSMA2, MRPL36, HIRA, IGHD1-1, IGHD1-14, IGHD1-20, IGHD1-26, IGHD1-7, IGHD1OR15-1A, IGHD1OR15-1B, IGHD2-21, IGHD4-11, IGHD4-17, IGHD4-23, IGHD4-4, IGHD4OR15-4A, IGHD4OR15-4B, IGHD5-12, IGHD5-18, IGHD5-24, IGHD5-5,
IGHD5OR15-5A, IGHD5OR15-5B, IGHD6-13, IGHD6-19, IGHD6-25, IGHD6-6, IGHD7-27, IGHVIII-22-2, TRBD1, TRDD1, TRDD2, TRDD3, NMTRS-TGA3-1, TRIM60P10Y, ELOCP4, PLXNB2, GLYR1, HNRNPU, IGHD3OR15-3A, IGHD3OR15-3B, LLGL1, KMT2D, NDUFC2-KCTD14, PSMA6, TSPY21P,
CHCHD5, MINK1, ELOCP13, USP5, KRTAP5-14P, SRRM2, EMC4, GATAD2A, YWHAEP2, COMMD1, LSM3, EIF4B, HNRNPUL2-BSCL2, RNF7, SEPTIN9, APP, PHPT1, BUD31, TSPY16P, SMDT1, IGHD2OR15-2A, IGHD2OR15-2B, ATP5PF, LAMB2, DYNLT1,
SNRPC, DNAJC5, MTOR, WDR82, DNAJC19, SELENOK, PCNX3, WNK1, TRAF7, ECPAS, CHD3, USP19, COX7B, ATP8B2, ACLY, ATP5IF1, ATP6V0E1, LSM14B, MTND3P3, NPLOC4, RNF181, TNPO1, ZNF512B, NDUFB4, MYO1C

Transcription factor: ZNF706 (zinc finger protein 706)
